# NONMMUG027875

Organism: Mus musculus
Source: miEAA, NPInter mature

microRNAs (2):
mmu-miR-10a-5p, mmu-miR-339-5p
